Gene set: H3K27me3_CD8 Naive Primary Cells
Species: Homo sapiens
Database: Harmonizome dataset Roadmap Epigenomics Histone Modification Site Profiles
Set type: histone modification site profile
Association: gene-histone modification site profile associations by modification of histone near gene in cell or tissue
Measurement: histone DNA-binding by ChIP-seq

Genes (1164):
IL17REL C11orf96 TNK1 KCNQ1DN DBNDD1 LRATD1 HOTAIRM1 SLC22A23 SORCS2 GBX1 VWA5B2 CCKBR GYG2 SPACA1 OR10A4 KLK10 HLA-DPB2 CD33 MIR489 LYPD1 IL1R2 DEFB127 PI3 CCDC149 FAM181A
OPCML TMEM108 LOXL2 MMP28 PKP2 CCDC169 WEE1 DRD2 LAD1 TGFB2 DOK7 KIR3DX1 RNF217-AS1 PCDHB19P CEMIP ESYT3 CPNE4 FRMD3 THAP10 SPP1 GRM3 GABRE MOXD1 LPA SLC4A3
MARCHF10 PPP1R42 BTG4 IRX5 NOVA2 DLL4 LOC100288974 MADCAM1 COL25A1 CYP26A1 YBX3P1 HOXD8 FAM131C BHMT2 LGALS3 DMRTA2 TP73 ZNF833P NPAS2 JPH1 TMEM52B GCAT DUOX1 PRKAA2 MAGI2
SERPINE1 SHTN1 PPP1R14A SPTBN1 MIR3189 EBI3 ZNF177 NET1 PCDHGB4 IRX4 MYLK4 SOX5 METTL24 NKAIN2 CAVIN2 MSI1 DOC2B CHST13 LOC100129620 L3MBTL1 LHX2 SLC16A9 CYP4A11 VSTM2L SLC10A4
PLEKHA7 SEC14L5 PPFIA2 HTR6 TAC1 ANXA2P2 LINGO3 CCDC184 ODAD2 UPB1 SALL2 PAPOLB DEUP1 FAM43A MIR609 LRFN5 SDC2 ERICH5 TPM1 CLDN23 TMEM266 SPAM1 ABCA12 NT5C1A SLC6A7
CCDC160 NMNAT2 RNF182 TAFA4 PCLO NLRP14 COL6A5 DPYSL4 LARP6 DNAH11 TRIM2 LRRK2 MPST TENT5B MDFI CPAMD8 CA4 TMEM17 ALDH7A1 GRHL3 GPRC5A LOC441025 TNFRSF10C LOC284395 GRIN3B
STUM MIR125B1 L3MBTL4 GPR37 CRAMP1 SERPINA11 SLC1A1 TLCD4-RWDD3 EFCAB10 COMP RASSF10 LRP12 HOXD9 GLDC PRSS35 GAS2L1 ANKRD34B PHLDA2 RCAN2 FOS BPI CD300LB FOXA1 C8orf34 CUX2
SNORD114-7 FAM171A1 HFM1 CA2 DLK1 DPYS CLDN1 NETO1 BHMT ZNF788P MIR3197 CD302 APCDD1 PTPN3 PRODH EGFR ETV7 THBD BCL2L2-PABPN1 ADARB2 CLEC6A VIPR2 NHSL3 ELN ZNF804A
DUSP26 CPXM1 KLKP1 COBLL1 S1PR3 OR1A2 FAM3B COL22A1 WNT10B OR6B1 WNT3A IRF5 DOC2A COL11A1 PROSER2 N4BP3 SEZ6 VMO1 CD40 ENC1 OR6C4 NKX2-4 PPARG C6orf58 SH3PXD2A
NCCRP1 NKAIN4 KCNK17 SLC6A20 SHANK3 FAM47E-STBD1 SYNPR OR10T2 C11orf87 CEBPA UNC13A KCNA6 MIXL1 CEP15 TRIM45 CYP11A1 ANKRD7 CHMP4C MEDAG OR6S1 THY1 NEFM HPCA AKR7L SLC25A27
SCN9A MAPK12 ZBTB8A ACTA1 TWIST2 LOC339529 NKAIN3 SESTD1 GCNT2 RFPL4B LOC643923 ITGA9 GTF2IRD1 FARP1 SLC7A2 MEIOC RIMS1 CARD18 DLGAP3 SNORD114-23 DUSP15 CALCB RGMB SOX17 SH3GL3
AXL RAET1G SLC22A15 FILIP1 LOC283731 PRLR PCDHB17P COL6A1 KRTAP19-8 HTR1B LMNA POU3F3 DUOX2 EFNA5 GSC2 FSTL1 SHISA3 MT1L MIR205HG ALOX5 NTMT2 ITPRIPL2 DES SORCS1 FAM151B
HRK CLMB HRC SYK FGD1 OTOA MIR129-1 MACF1 BCAT1 ADRB1 KCNJ6 GAREM2 SLC2A14 PEX5L PLEKHG3 FUT1 CRNN SLC1A2 PRKCG CLVS2 CABLES1 MIR1179 AGBL4 HOPX ZNF462
SLC26A8 PRKD1 OR2AG1 ADCY2 CA12 POU3F4 NRG2 KRTAP9-1 NFATC4 CCDC54 DPYSL3 LARGE1 RYR2 SNORD113-4 GABRD GFRA2 CNTN1 NKAPL MIR34C PTH2R C9orf50 KHDRBS3 GCGR NID1 KIAA1217
SEMG2 CHAD PHYHIPL CYP2S1 MESP2 TCF24 CLEC2L KCNJ12 LILRB2 AIF1L TMEM130 CACNA1B LPAR1 SHISA8 HOMER3 PLCG2 IRS4 CITED1 SIX4 CLMP MYO6 CERKL CFAP96 TSLP FAM20C
EEF1A2 ATOH7 ITIH2 TMEM98 C6orf132 RIPPLY2 KCNE3 TTR CXCL3 B3GALT5-AS1 HBA1 GPR101 MYCN PLBD1 IGDCC3 PTGS2 CASC15 LINC00475 GRHL2 ANK1 ICOSLG MALL ADAMTS3 PDZRN4 PTPRM
MARK1 HOXB2 SEPTIN9 USH1G UGT3A2 BACE2 RALGPS2 MIR34B NRG1 MIR596 COL14A1 DPF3 CHN2 CNTNAP2 POPDC3 ACTL6B KCNA4 CPNE5 LCA5 PDGFRA FADS6 MGST1 C14orf132 PDGFRL COL5A3
NPFFR1 MYO5C CRB1 SH3RF1 AADAT ZMAT4 DGKZ PALM RASGRP3 AGTR1 BAIAP2L1 DUOXA2 BHLHE41 MIR4497 NETO2 VSTM1 SGK1 TREM1 TFEC ZC2HC1A MIR1262 DSC2 SEMA6A CTHRC1 FAM135B
PACSIN3 PPL EFNB3 SLC6A1 ZFHX4 ID4 MIR548I2 KCNQ4 TEAD4 SGCD ERN2 RGS13 RXFP2 FOXB2 DMGDH DCC AJAP1 CHRNB2 NHLH2 RAB3C ANKRD30BL BCL11A WNT7A CNTLN SYCP2L
WNT9B RHBDF1 MT1H KCTD8 LRP2 GABRA4 VAT1L GRTP1 TMEM176A ANKRD18B HBA2 KIF13A EVC DOK6 CLCN4 SNORD114-1 PANX2 RIPK4 CLDN3 TRIM47 PRECSIT NSUN7 PYDC1 FKBP9 CSPG4
STEAP3 LGR6 ARHGAP8 GRM5 PERP PAX5 RASSF6 LINC02872 CKM PKDCC MIR556 RPS6KA2 ANKS1B CTNNA3 KIF26B ST8SIA1 PRR16 CHRNA7 OR51I1 ILDR1 TSPAN13 TMEM200B KCNS3 DLG5 FXYD6-FXYD2
ADGB PCDHGB1 NLGN4X SYNDIG1L RARRES2 SLC22A3 FAP MEGF6 LRRC15 SVEP1 GLP1R KCNH4 ADAMTS19 DDAH1 CMTM2 RGS22 MIR4666A CDKL1 PGBP BTNL3 ARHGAP24 FEZF2 PON3 DAW1 CMKLR2
CD200 PLAC9 RDH13 TMEM273 ZNF454 PLEKHH1 ACSS3 CASKIN1 MEOX2 OR6C70 CLDN11 TYMS FMN2 MEGF11 WFDC10A TCEA3 LY6H OR2F1 TLCD3B GCOM1 SYT10 MRGPRX4 ZNF300 TMTC2 FAM174B
ATP8A2 MYOZ2 HJV RTKN RAX SNCA IGDCC4 CFAP276 EMILIN2 PRLHR TMEM132D GREM2 COMMD3 PRDM6 MYF6 LINC00272 CLU SULT4A1 MATN2 RBMXL2 ABCC8 STC1 TBC1D9 COL15A1 LOC100129935
MYH1 MMP10 OR4C45 MIR3943 RGS7BP PRRG4 BRINP3 GGTA1P VWA2 FBLN7 NPR3 ADCYAP1R1 FRMPD1 CADM1 PLAAT1 CYBRD1 SLC5A7 ARMH4 CHEK2P2 KCNV1 TRH TAS2R9 MYO1B LMO1 DEPDC1
NPY2R BMP2 HAS2-AS1 PROKR2 MIRLET7A2 CCDC60 HIF3A RMST PTGS1 ST6GALNAC5 GNG4 KCNJ2 CCDC169-SOHLH2 TMEM151A RBM24 SEMA3C ADGRB1 RAMP3 MYH11 LINC01558 HSPA7 DRD4 NUDT16L2P CXCL10 RET
ACSM1 LINC02693 KCNIP4 ARHGAP22 SV2B STEAP1B SFTPC CD1B VWA1 PLCE1 PHF21B KLHL23 HCRTR1 PRR15 KCNT1 GUCY1A1 TMEM196 DAPK1 PTPRZ1 CBLN4 NCAM2 SHISAL2B HEYL CHRM2 REEP1
C1orf115 MEIS2 CHP2 GDF15 PPP1R2B MLNR GEM LOC285768 ANO2 MIR147B MGC2889 EPB41L4B OLFM2 MIR4783 SH3BP4 PAK6-AS1 EDARADD FREM2 LOC148709 TST TTLL7 FRRS1L LRP1B SSTR5 TMEM181
HES4 PLEKHG6 MCAM EXOC3L2 FGF10 CCDC63 OPRM1 EPB41L3 CXCL9 HCRTR2 CRACR2B KLK13 LRRN2 FXYD6 POU2AF2 MUC12 ID1 AHSG TRPM6 KLHL35 LRRK1 SOSTDC1 NFE2 PRR35 UNC5A
PCDHB14 GPR25 KLHDC8A FBLIM1 RGS11 BDKRB2 ZMYND15 LMO2 SKAP2 ADAM11 ZNF704 FNDC1 PTX3 CIMIP6 PPP1R1B TNFAIP6 CRACDL SGPP2 FIGN OR6A2 KRTAP5-9 LOC100289656 TMEM158 TIMP3 KISS1R
SYNC PNPLA5 TSPAN11 MYT1 PRSS12 KSR2 SHH GAB1 CLDN18 SLITRK5 CNTNAP1 TMEM235 EFS PCSK2 MERTK CNR1 NIPAL4 NEUROG1 CCR10 BEGAIN ZNF503 MICAL3 PLPP3 RAB31 IGFBP7
NPBWR1 PCDHB12 RSPO1 LOC100506085 CHL1 MARCHF1 ACP7 CLDN5 P2RY6 LRRC2 SEPTIN3 PBOV1 SNORD114-20 SYT12 KCNN3 SLIT3 GABRB2 BEAN1 ADAM23 APBB2 KANK4 SCN5A TRPA1 CPZ TBC1D21
APOC1P1 PIK3R3 PTPN21 GFRA3 SPRY2 TMEM144 FGF4 ESX1 LIN7A B4GALNT2 MTSS1 RIIAD1 SLIT2 SEMA6D SNX9 SAMD14 PLPP4 SLC6A11 SORCS3 CHRNA4 DIPK1B TMEM145 RAB3IL1 P4HA2 PPP2R2C
FLJ44511 KCNMB3 EPHA5 MDGA2 C1orf87 EHD2 SAMD12 MIR1-1 HECW1 SPOCK3 MRGPRX1 MAGI2-AS3 BCAM WNT9A PODXL LRP3 GJD4 PODN SLC1A3 NKX2-6 RAD51AP2 DPYSL5 MET CPNE8 ADGRG7
NGB MCIDAS VWA5B1 CACHD1 ALDH2 GDF7 MMP17 MIR130A APOE UACA RAMP2 ATOH8 OR52E4 NPAS3 MIR204 JAG2 OR9K2 OR1I1 LYPD5 IFNA5 LRRC49 NKD2 CDR2L SEC14L4 A1CF
BSND PLPP2 MMP2 NECAB1 KIAA1755 NOL3 CGREF1 PALD1 AHNAK2 RXRG AMER3 UGT8 LHCGR IL18 PCDH20 DPP6 BTBD3 MAGI1 FAM120A2P TAS2R7 BDKRB1 SLC27A2 NIM1K EBF2 SERTAD4
RPRML FZD6 CAP2 GALNTL6 GPR156 HTR5A LAMA5 ADRA2C TNS1 TNNI3 FGF2 BOK-AS1 GGN RAG1 GALNT3 EPHA6 GNA15 CYP39A1 CLEC14A NPNT COL18A1 MIR618 AKAIN1 ISLR2 GRIA2
SCRN1 GNB4 NKX6-1 EPHB4 ABCC3 HOXA1 SNX16 CALCR ELAVL4 PRG3 NANOG MT1JP PCDHAC1 GIPC2 RNASE11 KLK8 LOC441666 TCF7L1 ZFP37 SERPING1 NPR1 SEMA3F SYT7 PTPN5 FREM3
TMEFF1 TNR ASAP2 ERICH6B EML5 TSPEAR OTOP2 HAND1 PSD2 MYZAP SPTSSB CHRDL1 LINC00028 GRM8 EFCAB3 IL20 WDR17 FLJ16779 KCNMA1 MCHR1 FBXL16 CAPSL FBLN1 TCERG1L GLRA1
PPP1R3G CADPS CCDC50 ARK2C RASD2 GPR158 OR52L1 KIF17 LAMA4 GUCY1B1 EGFEM1P FNDC4 MIR4325 PCDHB13 ADORA2A-AS1 SHC4 GPR139 LOC440461 MIR138-1 MARK2P9 CYP26B1 PCDH10 FOXN4 HCN2 SLC35G2
PRR21 CHDH PLPPR4 LRIT2 ERG ARSI GFPT2 DNAH9 PCDHB1 MOS ACHE CIDEA UCHL1 CACNA1C SP9 LIPG HSPA12B ELAVL3 GDA HAPLN1 TBXT MACROD2 CDCA7 LRRN4 IL12RB2
KLC3 NPY5R PON1 EPN3 POMC ZNF221 LOC731424 ELOVL7 RESP18 CADPS2 MIR5095 UTS2R BMP3 NCAN SACK1F SLC7A8 ELOVL2 FGF12 PDE3A MMRN1 TMCC3 PTPRD KRT83 SPINT1 EPHX3
PDLIM4 C2CD4A PTK7 MB21D2 SULT1C3 SLC30A2 OPRD1 FGF20 ADORA2B TEKT2 VAX1 ELAPOR1 IQGAP3 PTGR1 PCDH17 BARHL1 ZNF663P NKX2-3 KCNJ5 KCNC2 MARVELD3 ADCY6 TTYH1 OR6C6 MPPED2
MFAP2 TTLL6 ZNF660 KCNS1 COMMD3-BMI1 SOX18 CAVIN1 MAB21L3 HMGA2 LRAT WNT5A SCIN C2CD4C DAB2 ZYG11A PLA2R1 ERVMER34-1 LOC389033 SP8 GOLM1 NPHS2 OTOGL F2R VWA3B BEND4
NEBL PAK5 CD300LF PDGFA WDFY3 OR9A2 LRRC25 ANKRD45 TMIE SLC2A4 GLIS3 CIZ1 LHFPL3 MIR9-3 SNX22 GSDME RSPO2 MIR663A CA14 PRDM12 BCL2L2 DACT3 MEGF10 NPPB ZFYVE28
FAXC YBX2 ADAM12 SLC6A4 LOC644145 RIMKLA IL17RB CAV1 RBPMS2 TTLL9 LCE1F ESRRG PLXDC2 IHH SNX31 ACE POPDC1 PALM3 TMEM132E-DT LURAP1L HECW2 ARHGEF10L GXYLT2 DYNC1I1 RAI2
HAP1 PLPPR5 HS3ST3A1 ARSJ JPH3 DYNLT5 BAIAP3 OR1G1 ADAMTS12 POPDC1-AS1 SACS AHCY SEPTIN5 PITX3
